Organism: Saccharomyces cerevisiae S288C
Source: Saccharomyces Genome Database phenotype annotations

Genes whose perturbation gives this phenotype (323):
- CCE1: null, classical genetics, low sensitivity to CdCl2 PMID:18394190
- LSM7: null, classical genetics, medium sensitivity to CdCl2 PMID:18394190
- ARP8: null, classical genetics, medium sensitivity to CdCl2 PMID:18394190
- GRE2 (methylglyoxal reductase (NADPH-dependent) GRE2): null, classical genetics, medium sensitivity to CdCl2 PMID:18394190
- VPS13: null, classical genetics, low sensitivity to CdCl2 PMID:18394190
- MOG1: null, classical genetics, medium sensitivity to CdCl2 PMID:18394190
- SNX3: null, classical genetics, low sensitivity to CdCl2 PMID:18394190
- RAD1: null, classical genetics PMID:33770215
- MNN11: null, classical genetics, low sensitivity to CdCl2 PMID:18394190
- RCK2: null, classical genetics, low sensitivity to CdCl2 PMID:18394190
- MF(ALPHA)1: null, classical genetics, low sensitivity to CdCl2 PMID:18394190
- VMA9: null, classical genetics, medium sensitivity to CdCl2 PMID:18394190
- PEP3: null, classical genetics, high sensitivity to CdCl2 PMID:18394190
- PGD1: null, classical genetics, low sensitivity to CdCl2 PMID:18394190
- VPS29: null, classical genetics, low sensitivity to CdCl2 PMID:18394190
- CTF4: null, classical genetics, medium sensitivity to CdCl2 PMID:18394190
- VPS8: null, classical genetics, medium sensitivity to CdCl2 PMID:18394190
- SMF3: null, classical genetics, medium sensitivity to CdCl2 PMID:18394190
- DCC1: null, classical genetics, low sensitivity to CdCl2 PMID:18394190
- GEP4: null, classical genetics, low sensitivity to CdCl2 PMID:18394190
- RVS167: null, classical genetics, low sensitivity to CdCl2 PMID:18394190
- GSH2: null, classical genetics, high sensitivity to CdCl2 PMID:18394190
- YPL162C: null, classical genetics, low sensitivity to CdCl2 PMID:18394190
- NNF2: null, classical genetics, low sensitivity to CdCl2 PMID:18394190
- TUP1: null, classical genetics, medium sensitivity to CdCl2 PMID:18394190
- BRE2: null, classical genetics, low sensitivity to CdCl2 PMID:18394190
- ROX1: null, classical genetics, medium sensitivity to CdCl2 PMID:18394190
- GET3: null, classical genetics, low sensitivity to CdCl2 PMID:18394190
- NUP170: null, classical genetics, high sensitivity to CdCl2 PMID:18394190
- SNF7: null, classical genetics, high sensitivity to CdCl2 PMID:18394190
- ELP4: null, classical genetics, low sensitivity to CdCl2 PMID:18394190
- PAT1: null, classical genetics, medium sensitivity to CdCl2 PMID:18394190
- MED2: null, classical genetics, high sensitivity to CdCl2 PMID:18394190
- ESC2: null, classical genetics, medium sensitivity to CdCl2 PMID:18394190
- WHI2: null, classical genetics, low sensitivity to CdCl2 PMID:18394190
- ARD1 (peptide alpha-N-acetyltransferase complex A subunit ARD1): null, classical genetics, medium sensitivity to CdCl2 PMID:18394190
- COG5: null, classical genetics, low sensitivity to CdCl2 PMID:18394190
- SYS1: null, classical genetics, low sensitivity to CdCl2 PMID:18394190
- SDC1: null, classical genetics, low sensitivity to CdCl2 PMID:18394190
- SIC1: null, classical genetics, low sensitivity to CdCl2 PMID:18394190
- YDJ1: null, classical genetics, low sensitivity to CdCl2 PMID:18394190
- PBS2: null, classical genetics, medium sensitivity to CdCl2 PMID:18394190
- POG1: null, classical genetics, low sensitivity to CdCl2 PMID:18394190
- ARE1: null, classical genetics, low sensitivity to CdCl2 PMID:18394190
- TAF14: null, classical genetics, medium sensitivity to CdCl2 PMID:18394190
- SOD2: null, classical genetics, low sensitivity to CdCl2 PMID:18394190
- RPL37B: null, classical genetics, medium sensitivity to CdCl2 PMID:18394190
- FAB1: null, classical genetics, medium sensitivity to CdCl2 PMID:18394190
- SWI3: null, classical genetics, medium sensitivity to CdCl2 PMID:18394190
- IRS4: null, classical genetics, low sensitivity to CdCl2 PMID:18394190
- NPL3: null, classical genetics, medium sensitivity to CdCl2 PMID:18394190
- NPR3: null, classical genetics, medium sensitivity to CdCl2 PMID:18394190
- RGP1 (Rgp1p): null, classical genetics, medium sensitivity to CdCl2 PMID:18394190
- HSP31 (glutathione-independent methylglyoxalase): null, classical genetics PMID:17395014
- SOD1: null, classical genetics, high sensitivity to CdCl2 PMID:18394190
- CSR1 (Csr1p): null, classical genetics PMID:12711700
- STP22: null, classical genetics, low sensitivity to CdCl2 PMID:18394190
- MVB12 (ubiquitin-binding ESCRT-I subunit protein MVB12): null, classical genetics, low sensitivity to CdCl2 PMID:18394190
- VMA11: null, classical genetics, low sensitivity to CdCl2 PMID:18394190
- PEP5: null, classical genetics, medium sensitivity to CdCl2 PMID:18394190
- SHP1: null, classical genetics, high sensitivity to CdCl2 PMID:18394190
- YPT6: null, classical genetics, low sensitivity to CdCl2 PMID:18394190
- NGG1 (histone acetyltransferase NGG1): null, classical genetics, low sensitivity to CdCl2 PMID:18394190
- CIK1 (Cik1p): null, classical genetics, low sensitivity to CdCl2 PMID:18394190
- VMA2: null, classical genetics, medium sensitivity to CdCl2 PMID:18394190
- SAC1: null, classical genetics, low sensitivity to CdCl2 PMID:18394190
- HMO1: null, classical genetics, low sensitivity to CdCl2 PMID:18394190
- VMA1: null, classical genetics, high sensitivity to CdCl2 PMID:18394190
- VPS3 (CORVET complex subunit VPS3): null, classical genetics, medium sensitivity to CdCl2 PMID:18394190
- BUL1: null, classical genetics, medium sensitivity to CdCl2 PMID:18394190
- CTI6: null, classical genetics, low sensitivity to CdCl2 PMID:18394190
- GAL11: null, classical genetics, medium sensitivity to CdCl2 PMID:18394190
- ISA1: null, classical genetics, medium sensitivity to CdCl2 PMID:18394190
- YCR050C: null, classical genetics, medium sensitivity to CdCl2 PMID:18394190
- VPS36: null, classical genetics, medium sensitivity to CdCl2 PMID:18394190
- BUD22: null, classical genetics, low sensitivity to CdCl2 PMID:18394190
- RPS21B: null, classical genetics, medium sensitivity to CdCl2 PMID:18394190
- TLG2: null, classical genetics, low sensitivity to CdCl2 PMID:18394190
- VPH2: null, classical genetics, medium sensitivity to CdCl2 PMID:18394190
- CTF8: null, classical genetics, low sensitivity to CdCl2 PMID:18394190
- MAC1: null, classical genetics, low sensitivity to CdCl2 PMID:18394190
- EST3: null, classical genetics, high sensitivity to CdCl2 PMID:18394190
- STE11: null, classical genetics, medium sensitivity to CdCl2 PMID:18394190
- UGA4: null, classical genetics, cadmium dichloride (0.1mM), reduced survival with 50%–80% fewer colonies relative to WT when exposed to mild concentrations of C PMID:41801246
- SEC22: null, classical genetics, medium sensitivity to CdCl2 PMID:18394190
- YAP1: null, classical genetics, medium sensitivity to CdCl2 PMID:18394190
- GET2: null, classical genetics, medium sensitivity to CdCl2 PMID:18394190
- MAM3: null, classical genetics, low sensitivity to CdCl2 PMID:18394190
- DOA1: null, classical genetics, high sensitivity to CdCl2 PMID:18394190
- CYS4: null, classical genetics, high sensitivity to CdCl2 PMID:18394190
- VMA8: null, classical genetics, medium sensitivity to CdCl2 PMID:18394190
- CDC26: null, classical genetics, high sensitivity to CdCl2 PMID:18394190
- FET3: null, classical genetics, low sensitivity to CdCl2 PMID:18394190
- REF2: null, classical genetics, high sensitivity to CdCl2 PMID:18394190
- GGA2: null, classical genetics, high sensitivity to CdCl2 PMID:18394190
- DFG5: null, classical genetics, low sensitivity to CdCl2 PMID:18394190
- VPS9: null, classical genetics, low sensitivity to CdCl2 PMID:18394190
- VMA13: null, classical genetics, medium sensitivity to CdCl2 PMID:18394190
- VPS54: null, classical genetics, low sensitivity to CdCl2 PMID:18394190
- HOG1: null, classical genetics, low sensitivity to CdCl2 PMID:18394190
- GLR1: null, classical genetics, medium sensitivity to CdCl2 PMID:18394190
- UBX2: null, classical genetics, low sensitivity to CdCl2 PMID:18394190
- AAT2: null, classical genetics, medium sensitivity to CdCl2 PMID:18394190
- VPS24: null, classical genetics, medium sensitivity to CdCl2 PMID:18394190
- NAT3: null, classical genetics, low sensitivity to CdCl2 PMID:18394190
- TRX1: null, classical genetics PMID:33770215
- ERV46 (retrograde cargo receptor ERV46): null, classical genetics, low sensitivity to CdCl2 PMID:18394190
- VMA22: null, classical genetics, medium sensitivity to CdCl2 PMID:18394190
- CCR4: null, classical genetics, medium sensitivity to CdCl2 PMID:18394190
- VPS28: null, classical genetics, medium sensitivity to CdCl2 PMID:18394190
- PHO86: null, classical genetics, medium sensitivity to CdCl2 PMID:18394190
- RHB1: null, classical genetics, low sensitivity to CdCl2 PMID:18394190
- TYR1: null, classical genetics, low sensitivity to CdCl2 PMID:18394190
- RRN10: null, classical genetics, medium sensitivity to CdCl2 PMID:18394190
- BAR1: null, classical genetics, low sensitivity to CdCl2 PMID:18394190
- GCN5 (histone acetyltransferase GCN5): null, classical genetics, medium sensitivity to CdCl2 PMID:18394190
- PPT2 (holo-): null, classical genetics, low sensitivity to CdCl2 PMID:18394190
- NHX1: null, classical genetics, low sensitivity to CdCl2 PMID:18394190
- SPT7: null, classical genetics, medium sensitivity to CdCl2 PMID:18394190
- FYV7: null, classical genetics, low sensitivity to CdCl2 PMID:18394190
- VPS5: null, classical genetics, medium sensitivity to CdCl2 PMID:18394190
- RNY1: null, classical genetics, medium sensitivity to CdCl2 PMID:18394190
- ERG24: null, classical genetics, low sensitivity to CdCl2 PMID:18394190
- COX9: null, classical genetics, medium sensitivity to CdCl2 PMID:18394190
- YCR087C-A: null, classical genetics, low sensitivity to CdCl2 PMID:18394190
- STE13: null, classical genetics, low sensitivity to CdCl2 PMID:18394190
- SPT21: null, classical genetics, low sensitivity to CdCl2 PMID:18394190
- UBC7: null, classical genetics, low sensitivity to CdCl2 PMID:18394190
- UME6: null, classical genetics, low sensitivity to CdCl2 PMID:18394190
- VPS35: null, classical genetics, low sensitivity to CdCl2 PMID:18394190; null, classical genetics PMID:24740878
- PIN4: null, classical genetics, low sensitivity to CdCl2 PMID:18394190
- ASF1: null, classical genetics, medium sensitivity to CdCl2 PMID:18394190
- VMA6: null, classical genetics, medium sensitivity to CdCl2 PMID:18394190
- RIC1: null, classical genetics, low sensitivity to CdCl2 PMID:18394190
- URE2 (glutathione peroxidase): null, classical genetics, low sensitivity to CdCl2 PMID:18394190; null, classical genetics PMID:30231023
- KAR2 (Hsp70 family ATPase KAR2): null, classical genetics PMID:12711700
- RPS19B (40S ribosomal protein eS19 RPS19B): null, classical genetics, low sensitivity to CdCl2 PMID:18394190
- MDM10: null, classical genetics, low sensitivity to CdCl2 PMID:18394190
- FTR1: null, classical genetics, medium sensitivity to CdCl2 PMID:18394190
- YME1: null, classical genetics, low sensitivity to CdCl2 PMID:18394190
- RPS27B: null, classical genetics, medium sensitivity to CdCl2 PMID:18394190
- NPP1: null, classical genetics, low sensitivity to CdCl2 PMID:18394190
- ARO2: null, classical genetics, low sensitivity to CdCl2 PMID:18394190
- DOA4: null, classical genetics, high sensitivity to CdCl2 PMID:18394190
- SLA1: null, classical genetics, low sensitivity to CdCl2 PMID:18394190
- DOM34: null, classical genetics, low sensitivity to CdCl2 PMID:18394190
- GPP1: null, classical genetics, low sensitivity to CdCl2 PMID:18394190
- CCS1: null, classical genetics, medium sensitivity to CdCl2 PMID:18394190
- SIT4 (type 2A-related serine/threonine-protein phosphatase SIT4): null, classical genetics, high sensitivity to CdCl2 PMID:18394190
- VMA5: null, classical genetics, medium sensitivity to CdCl2 PMID:18394190
- HFI1: null, classical genetics, high sensitivity to CdCl2 PMID:18394190
- INA17: null, classical genetics, medium sensitivity to CdCl2 PMID:18394190
- KCS1: null, classical genetics, medium sensitivity to CdCl2 PMID:18394190
- SPT20: null, classical genetics, medium sensitivity to CdCl2 PMID:18394190
- URH1: null, classical genetics PMID:12711700
- BSD2: null, classical genetics, medium sensitivity to CdCl2 PMID:18394190
- MSY1: null, classical genetics, low sensitivity to CdCl2 PMID:18394190
- RAD6: null, classical genetics, low sensitivity to CdCl2 PMID:18394190
- ATG14: null, classical genetics, medium sensitivity to CdCl2 PMID:18394190
- RTF1: null, classical genetics, medium sensitivity to CdCl2 PMID:18394190
- VPS27: null, classical genetics, medium sensitivity to CdCl2 PMID:18394190
- MRE11: null, classical genetics, low sensitivity to CdCl2 PMID:18394190
- VMA21: null, classical genetics, medium sensitivity to CdCl2 PMID:18394190
- RPN4 (stress-regulated transcription factor RPN4): null, classical genetics, medium sensitivity to CdCl2 PMID:18394190; null, classical genetics PMID:21931558
- SUR7: null, classical genetics, low sensitivity to CdCl2 PMID:18394190
- VPS38: null, classical genetics, medium sensitivity to CdCl2 PMID:18394190
- ENT3: null, classical genetics, low sensitivity to CdCl2 PMID:18394190
- APM2: null, classical genetics, low sensitivity to CdCl2 PMID:18394190
- POS5: null, classical genetics, low sensitivity to CdCl2 PMID:18394190
- HLJ1: null, classical genetics, low sensitivity to CdCl2 PMID:18394190
- ARL1: null, classical genetics, low sensitivity to CdCl2 PMID:18394190
- MTQ2: null, classical genetics, low sensitivity to CdCl2 PMID:18394190
- CSF1: null, classical genetics, medium sensitivity to CdCl2 PMID:18394190
- RPS22A: null, classical genetics, medium sensitivity to CdCl2 PMID:18394190
- PAF1: null, classical genetics, medium sensitivity to CdCl2 PMID:18394190
- SEC66 (Sec63 complex subunit SEC66): null, classical genetics, low sensitivity to CdCl2 PMID:18394190
- MET18: null, classical genetics, medium sensitivity to CdCl2 PMID:18394190
- VPS16: null, classical genetics, medium sensitivity to CdCl2 PMID:18394190
- DBF2: null, classical genetics, medium sensitivity to CdCl2 PMID:18394190
- CHD1: null, classical genetics, low sensitivity to CdCl2 PMID:18394190
- MEI5: null, classical genetics, low sensitivity to CdCl2 PMID:18394190
- POP2: null, classical genetics, medium sensitivity to CdCl2 PMID:18394190
- FIG4: null, classical genetics, low sensitivity to CdCl2 PMID:18394190
- PRS3: null, classical genetics, medium sensitivity to CdCl2 PMID:18394190
- XRN1: null, classical genetics, medium sensitivity to CdCl2 PMID:18394190
- ATG17: null, classical genetics, medium sensitivity to CdCl2 PMID:18394190
- VMA3: null, classical genetics, medium sensitivity to CdCl2 PMID:18394190
- APN1 (DNA-(apurinic or apyrimidinic site) lyase APN1): null, classical genetics PMID:33770215
- NUP188: null, classical genetics, low sensitivity to CdCl2 PMID:18394190
- BCK1: null, classical genetics, medium sensitivity to CdCl2 PMID:18394190
- ATX2: null, classical genetics, medium sensitivity to CdCl2 PMID:18394190
- YCF1 (ATP-binding cassette glutathione S-conjugate transporter YCF1): null, classical genetics, high sensitivity to CdCl2 PMID:18394190
- RVS161 (amphiphysin-like protein RVS161): null, classical genetics, medium sensitivity to CdCl2 PMID:18394190
- PTC1: null, classical genetics, low sensitivity to CdCl2 PMID:18394190
- BRE1: null, classical genetics, medium sensitivity to CdCl2 PMID:18394190
- YCL001W-A: null, classical genetics, low sensitivity to CdCl2 PMID:18394190
- VPS17: null, classical genetics, low sensitivity to CdCl2 PMID:18394190
- ERV29: null, classical genetics PMID:12711700
- SWI4: null, classical genetics, low sensitivity to CdCl2 PMID:18394190
- ALF1 (Alf1p): null, classical genetics, low sensitivity to CdCl2 PMID:18394190
- CAD1: null, classical genetics, low sensitivity to CdCl2 PMID:18394190
- TRE1 (Tre1p): null, classical genetics, low sensitivity to CdCl2 PMID:18394190
- HIM1: null, classical genetics, low sensitivity to CdCl2 PMID:18394190
- PEP12: null, classical genetics, high sensitivity to CdCl2 PMID:18394190
- ACK1: null, classical genetics, low sensitivity to CdCl2 PMID:18394190
- VPS30: null, classical genetics, medium sensitivity to CdCl2 PMID:18394190
- VPS45: null, classical genetics, medium sensitivity to CdCl2 PMID:18394190
- VPS20: null, classical genetics, low sensitivity to CdCl2 PMID:18394190
- PRO2: null, classical genetics, medium sensitivity to CdCl2 PMID:18394190
- ADA2: null, classical genetics, low sensitivity to CdCl2 PMID:18394190
- VPS4: null, classical genetics, low sensitivity to CdCl2 PMID:18394190
- ARP5 (actin-related protein ARP5): null, classical genetics, low sensitivity to CdCl2 PMID:18394190
- RPL23B: null, classical genetics, low sensitivity to CdCl2 PMID:18394190
- COG8: null, classical genetics, low sensitivity to CdCl2 PMID:18394190
- SWI6: null, classical genetics, low sensitivity to CdCl2 PMID:18394190
- UMP1: null, classical genetics, low sensitivity to CdCl2 PMID:18394190
- ACL1: null, classical genetics, low sensitivity to CdCl2 PMID:18394190
- AIM20: null, classical genetics, low sensitivity to CdCl2 PMID:18394190
- PEX6: null, classical genetics, low sensitivity to CdCl2 PMID:18394190
- HOF1: null, classical genetics, medium sensitivity to CdCl2 PMID:18394190
- VAM6: null, classical genetics, medium sensitivity to CdCl2 PMID:18394190
- GEF1: null, classical genetics, low sensitivity to CdCl2 PMID:18394190
- SWP82: null, classical genetics PMID:12711700
- PEP7: null, classical genetics, medium sensitivity to CdCl2 PMID:18394190
- RRT12: null, classical genetics, medium sensitivity to CdCl2 PMID:18394190
- PAU24 (seripauperin PAU24): null, classical genetics, low sensitivity to CdCl2 PMID:18394190
- XRS2: null, classical genetics, medium sensitivity to CdCl2 PMID:18394190
- CLC1: null, classical genetics, medium sensitivity to CdCl2 PMID:18394190
- BRO1: null, classical genetics, medium sensitivity to CdCl2 PMID:18394190
- SLT2 (mitogen-activated serine/threonine-protein kinase SLT2): null, classical genetics, low sensitivity to CdCl2 PMID:18394190
- EAF7: null, classical genetics, low sensitivity to CdCl2 PMID:18394190
- SNF5 (Snf5p): null, classical genetics, low sensitivity to CdCl2 PMID:18394190
- LGE1: null, classical genetics, medium sensitivity to CdCl2 PMID:18394190
- ATG29: null, classical genetics, low sensitivity to CdCl2 PMID:18394190
- VAM7: null, classical genetics, medium sensitivity to CdCl2 PMID:18394190
- HAC1: null, classical genetics, low sensitivity to CdCl2 PMID:18394190
- VMA4: null, classical genetics, medium sensitivity to CdCl2 PMID:18394190
- NUP120: null, classical genetics, low sensitivity to CdCl2 PMID:18394190
- YBR062C (uncharacterized protein): null, classical genetics, cadmium dichloride (0.1mM), reduced survival with 50%–80% fewer colonies relative to WT when exposed to mild concentrations of C PMID:41801246
- MMS22 (Mms22p): null, classical genetics, low sensitivity to CdCl2 PMID:18394190
- SNF12: null, classical genetics, medium sensitivity to CdCl2 PMID:18394190
- SRB8: null, classical genetics, medium sensitivity to CdCl2 PMID:18394190
- ZWF1: null, classical genetics, low sensitivity to CdCl2 PMID:18394190
- SNF8: null, classical genetics, medium sensitivity to CdCl2 PMID:18394190
- ILM1: null, classical genetics, low sensitivity to CdCl2 PMID:18394190
- VHS1: overexpression, classical genetics, cadmium dichloride (50µM), exhibits increased sensitivity to Cd2+ stress compared with the wt control PMID:39456809
- MAL31: null, classical genetics, medium sensitivity to CdCl2 PMID:18394190
- DID4: null, classical genetics, medium sensitivity to CdCl2 PMID:18394190
- EOS1: null, classical genetics, low sensitivity to CdCl2 PMID:18394190
- ERV41: null, classical genetics, low sensitivity to CdCl2 PMID:18394190
- PHO85: null, classical genetics, high sensitivity to CdCl2 PMID:18394190
- DRS2: null, classical genetics, low sensitivity to CdCl2 PMID:18394190
- ERG2: null, classical genetics, low sensitivity to CdCl2 PMID:18394190
- RPP1A (ribosomal protein P1 RPP1A): null, classical genetics, low sensitivity to CdCl2 PMID:18394190
- AFT1: null, classical genetics, high sensitivity to CdCl2 PMID:18394190
- VAC14: null, classical genetics, medium sensitivity to CdCl2 PMID:18394190
- MGA2: null, classical genetics, medium sensitivity to CdCl2 PMID:18394190
- CTK1: null, classical genetics, high sensitivity to CdCl2 PMID:18394190
- UBP6: null, classical genetics, low sensitivity to CdCl2 PMID:18394190
- HCR1: null, classical genetics, low sensitivity to CdCl2 PMID:18394190
- FUR4: null, classical genetics, medium sensitivity to CdCl2 PMID:18394190
- PTC6: null, classical genetics, medium sensitivity to CdCl2 PMID:18394190
- VAM10 (Vam10p): null, classical genetics, low sensitivity to CdCl2 PMID:18394190
- DIA2: null, classical genetics, low sensitivity to CdCl2 PMID:18394190
- UBI4: null, classical genetics, low sensitivity to CdCl2 PMID:18394190
- VMA7: null, classical genetics, medium sensitivity to CdCl2 PMID:18394190
- CTK3 (Ctk3p): null, classical genetics, low sensitivity to CdCl2 PMID:18394190
- ECM33: null, classical genetics, low sensitivity to CdCl2 PMID:18394190
- FIS1 (Fis1p): null, classical genetics, low sensitivity to CdCl2 PMID:18394190
- AKR1: null, classical genetics, medium sensitivity to CdCl2 PMID:18394190
- ADD37: null, classical genetics PMID:12711700
- LDB19: null, classical genetics, medium sensitivity to CdCl2 PMID:18394190
- TIF3: null, classical genetics, low sensitivity to CdCl2 PMID:18394190
- ITT1: null, classical genetics PMID:30231023
- BEM2: null, classical genetics, medium sensitivity to CdCl2 PMID:18394190
- FPS1: null, classical genetics, medium sensitivity to CdCl2 PMID:18394190
- RPS17A: null, classical genetics, low sensitivity to CdCl2 PMID:18394190
- ADD66: null, classical genetics PMID:12711700
- VPS21: null, classical genetics, low sensitivity to CdCl2 PMID:18394190
- VAM3: null, classical genetics, medium sensitivity to CdCl2 PMID:18394190
- BRE5: null, classical genetics, low sensitivity to CdCl2 PMID:18394190
- SRN2: null, classical genetics, medium sensitivity to CdCl2 PMID:18394190
- IOC2: null, classical genetics, low sensitivity to CdCl2 PMID:18394190
- DHH1: null, classical genetics, low sensitivity to CdCl2 PMID:18394190
- SMF2: overexpression, classical genetics, increased CdCl2 toxicity PMID:18394190
- RPS1A: null, classical genetics PMID:30231023
- UBP3: null, classical genetics, low sensitivity to CdCl2 PMID:18394190
- PHO91: null, classical genetics, decreased resistance to Cd2+ PMID:36753030
- HDA1: null, classical genetics, low sensitivity to CdCl2 PMID:18394190
- VMA10: null, classical genetics, low sensitivity to CdCl2 PMID:18394190
- POL32: null, classical genetics, medium sensitivity to CdCl2 PMID:18394190
- PEP8 (retromer subunit PEP8): null, classical genetics, medium sensitivity to CdCl2 PMID:18394190
- MCT1: null, classical genetics, low sensitivity to CdCl2 PMID:18394190
- LPD1: null, classical genetics, low sensitivity to CdCl2 PMID:18394190
- ICE2: null, classical genetics, medium sensitivity to CdCl2 PMID:18394190
- TNA1: null, classical genetics, medium sensitivity to CdCl2 PMID:18394190
- ARL3: null, classical genetics, low sensitivity to CdCl2 PMID:18394190
- VPS51: null, classical genetics, low sensitivity to CdCl2 PMID:18394190
- TOM5: null, classical genetics, low sensitivity to CdCl2 PMID:18394190
- VPS25: null, classical genetics, high sensitivity to CdCl2 PMID:18394190
- GSH1: null, classical genetics, high sensitivity to CdCl2 PMID:18394190
- HOM6: null, classical genetics, medium sensitivity to CdCl2 PMID:18394190
- TED1: null, classical genetics, medium sensitivity to CdCl2 PMID:18394190
- IBA57: null, classical genetics, low sensitivity to CdCl2 PMID:18394190
- DOG2: null, classical genetics PMID:12711700
- PHO89: null, classical genetics, low sensitivity to CdCl2 PMID:18394190
- HUR1: null, classical genetics, low sensitivity to CdCl2 PMID:18394190
- PFK2: null, classical genetics, low sensitivity to CdCl2 PMID:18394190
- SSN3: null, classical genetics, medium sensitivity to CdCl2 PMID:18394190
- GLY1: null, classical genetics, low sensitivity to CdCl2 PMID:18394190
- DID2: null, classical genetics, medium sensitivity to CdCl2 PMID:18394190
- VPS1: null, classical genetics, medium sensitivity to CdCl2 PMID:18394190
- RPL14A (60S ribosomal protein eL14 RPL14A): null, classical genetics, low sensitivity to CdCl2 PMID:18394190
- CTR1: null, classical genetics, low sensitivity to CdCl2 PMID:18394190
- SMF1: overexpression, classical genetics, increased CdCl2 toxicity PMID:18394190
- CSG2: null, classical genetics, medium sensitivity to CdCl2 PMID:18394190
- VPS41: null, classical genetics, medium sensitivity to CdCl2 PMID:18394190
- RBK1: null, classical genetics, low sensitivity to CdCl2 PMID:18394190
- ATG15: null, classical genetics, low sensitivity to CdCl2 PMID:18394190
- MSS11: null, classical genetics, medium sensitivity to CdCl2 PMID:18394190
- ERG6: null, classical genetics, medium sensitivity to CdCl2 PMID:18394190
- SAC6: null, classical genetics, low sensitivity to CdCl2 PMID:18394190
- RAD27: null, classical genetics, medium sensitivity to CdCl2 PMID:18394190

Phenotype: metal resistance: decreased (cadmium(2+))
Parent terms: is a metal resistance: decreased
